Organism: Gallus gallus
Source: Gene Ontology annotations
Aspect: biological process
Evidence codes: IBA biological aspect of ancestor; IEA electronic annotation

Genes annotated directly (5):
- STOML2 (stomatin like 2): involved in, IEA
- AFG3L2 (AFG3 like matrix AAA peptidase subunit 2): involved in, IBA; IEA
- SPG7 (SPG7, paraplegin matrix AAA peptidase subunit): involved in, IBA; IEA
- YME1L1 (YME1 like 1 ATPase): involved in, IEA
- OMA1 (OMA1 zinc metallopeptidase): involved in, IEA

GO term: mitochondrial protein processing
The peptide cleavage of mitochondrial proteins, including cleavage contributing to their import.
Identifier: GO:0034982
Parent terms: is a protein processing
